cellular response to estrogen stimulus
Canis lupus familiaris, Gene Ontology annotations

Any process that results in a change in state or activity of a cell (in terms of movement, secretion, enzyme production, gene expression, etc.) as a result of stimulus by an estrogen, C18 steroid hormones that can stimulate the development of female sexual characteristics.

Identifier: GO:0071391
Synonyms: cellular response to oestrogen stimulus
Parent terms: is a cellular response to hormone stimulus; is a response to estrogen
Aspect: biological process
Evidence codes: IBA biological aspect of ancestor; IEA electronic annotation

Genes annotated directly (1):
- ESR1 (estrogen receptor 1): involved in, IBA

Genes annotated directly: involved in, IEA (10):
- CDK12 (cyclin dependent kinase 12)
- CLDN18 (claudin 18)
- CRHBP (corticotropin releasing hormone binding protein)
- MIR493 (microRNA mir-493)
- OCSTAMP (osteoclast stimulatory transmembrane protein)
- RARA (retinoic acid receptor alpha)
- SFR1 (SWI5 dependent homologous recombination repair protein 1)
- SFRP1 (secreted frizzled related protein 1)
- TRIM24 (tripartite motif containing 24)
- WBP2 (WW domain binding protein 2)

Complexes and other annotated entities (1):
- familiaris (dog) Cfa-Mir-493_pre stem-loop: involved in, IEA
